Organism: Homo sapiens
Source: Enrichr library PFOCR Pathways 2023
Set type: genes read from a pathway figure of a published paper
Resource: https://pfocr.wikipathways.org/

Genes (9):
- CDA (cytidine deaminase)
- CMPK1 (cytidine/uridine monophosphate kinase 1)
- DCTD (dCMP deaminase)
- RRM1 (ribonucleotide reductase catalytic subunit M1)
- RRM2 (ribonucleotide reductase regulatory subunit M2)
- SLC28A1 (solute carrier family 28 member 1)
- SLC28A3 (solute carrier family 28 member 3)
- SLC29A1 (solute carrier family 29 member 1 (Augustine blood group))
- SLC29A2 (solute carrier family 29 member 2)

Set: PMC6412533 F10
Study: PMC6412533
